# Regulation of TOR Signaling (GO:0032006)

Organism: Homo sapiens
Source: Enrichr library GO Biological Process 2026
Set type: genes annotated to a Gene Ontology biological process
Resource: http://www.geneontology.org/

Genes (87):
- ARMH4 (armadillo like helical domain containing 4)
- AKT1S1 (AKT1 substrate 1)
- ROS1 (ROS proto-oncogene 1, receptor tyrosine kinase)
- GSK3A (glycogen synthase kinase 3 alpha)
- PDCD6 (programmed cell death 6)
- GAS6 (growth arrest specific 6)
- SAMTOR (S-adenosylmethionine sensor upstream of mTORC1)
- RBX1 (ring-box 1)
- LAMTOR5 (late endosomal/lysosomal adaptor, MAPK and MTOR activator 5)
- PREX1 (phosphatidylinositol-3,4,5-trisphosphate dependent Rac exchange factor 1)
- KRAS (KRas proto-oncogene, GTPase)
- SKP1 (S-phase kinase associated protein 1)
- SEC13 (SEC13 homolog, nuclear pore and COPII component)
- TBCK (TBC1 domain containing kinase)
- SACK1D (scaffolding CK1 anchoring protein D)
- LAMTOR4 (late endosomal/lysosomal adaptor, MAPK and MTOR activator 4)
- RICTOR (RPTOR independent companion of MTOR complex 2)
- LAMTOR3 (late endosomal/lysosomal adaptor, MAPK and MTOR activator 3)
- DDIT4 (DNA damage inducible transcript 4)
- HTR6 (5-hydroxytryptamine receptor 6)
- WDR24 (WD repeat domain 24)
- PRKAA2 (protein kinase AMP-activated catalytic subunit alpha 2)
- CUL1 (cullin 1)
- BMAL1 (basic helix-loop-helix ARNT like 1)
- FNIP2 (folliculin interacting protein 2)
- RRAGC (Ras related GTP binding C)
- TSC1 (TSC complex subunit 1)
- TIPE1 (TNF alpha induced protein 8 like 1)
- MINAR1 (membrane integral NOTCH2 associated receptor 1)
- DYRK3 (dual specificity tyrosine phosphorylation regulated kinase 3)
- PKHD1 (PKHD1 ciliary IPT domain containing fibrocystin/polyductin)
- GSK3B (glycogen synthase kinase 3 beta)
- SH3BP4 (SH3 domain binding protein 4)
- F3 (coagulation factor III, tissue factor)
- ENDOG (endonuclease G)
- LAMTOR2 (late endosomal/lysosomal adaptor, MAPK and MTOR activator 2)
- C9orf72 (C9orf72-SMCR8 complex subunit)
- RPS6KA1 (ribosomal protein S6 kinase A1)
- ARAF (A-Raf proto-oncogene, serine/threonine kinase)
- GOLPH3 (golgi phosphoprotein 3)
- EPM2A (EPM2A glucan phosphatase, laforin)
- SLC38A9 (solute carrier family 38 member 9)
- TREM2 (triggering receptor expressed on myeloid cells 2)
- CTNS (cystinosin, lysosomal cystine transporter)
- PIH1D1 (PIH1 domain containing 1)
- RFFL (ring finger and FYVE like domain containing E3 ubiquitin protein ligase)
- PRKAA1 (protein kinase AMP-activated catalytic subunit alpha 1)
- LEP (leptin)
- CCL5 (C-C motif chemokine ligand 5)
- TSC2 (TSC complex subunit 2)
- SAR1B (secretion associated Ras related GTPase 1B)
- GPAT3 (glycerol-3-phosphate acyltransferase 3)
- FNIP1 (folliculin interacting protein 1)
- SAR1A (secretion associated Ras related GTPase 1A)
- GNA12 (G protein subunit alpha 12)
- TTI1 (TELO2 interacting protein 1)
- FBXO9 (F-box protein 9)
- MAPKAPK5 (MAPK activated protein kinase 5)
- MLST8 (MTOR associated protein MLST8)
- SIRT1 (sirtuin 1)
- PREX2 (phosphatidylinositol-3,4,5-trisphosphate dependent Rac exchange factor 2)
- XBP1 (X-box binding protein 1)
- RRAGB (Ras related GTP binding B)
- RPTOR (regulatory associated protein of MTOR complex 1)
- DGKQ (diacylglycerol kinase theta)
- F10 (coagulation factor X)
- SMCR8 (SMCR8-C9orf72 complex subunit)
- RRAGD (Ras related GTP binding D)
- HDAC3 (histone deacetylase 3)
- ARF5 (ARF GTPase 5)
- RHEB (Ras homolog, mTORC1 binding)
- SESN2 (sestrin 2)
- RRAGA (Ras related GTP binding A)
- DEPTOR (DEP domain containing MTOR interacting protein)
- ITFG2 (integrin alpha FG-GAP repeat containing 2)
- RELN (reelin)
- LAMTOR1 (late endosomal/lysosomal adaptor, MAPK and MTOR activator 1)
- UBR2 (ubiquitin protein ligase E3 component n-recognin 2)
- F7 (coagulation factor VII)
- PIK3CA (phosphatidylinositol-4,5-bisphosphate 3-kinase catalytic subunit alpha)
- TBC1D7 (TBC1 domain family member 7)
- FLCN (folliculin)
- TMEM127 (transmembrane protein 127)
- GBA1 (glucosylceramidase beta 1)
- LIN28A (lin-28 RNA binding posttranscriptional regulator A)
- UBR1 (ubiquitin protein ligase E3 component n-recognin 1)
- MRAS (muscle RAS oncogene homolog)
